Set: hydro-lyase activity (GO:0016836)
Species: Caenorhabditis elegans
Database: WormEnrichr library GO Molecular Function 2018
Set type: genes annotated to a Gene Ontology molecular function

Genes (22):
- aco-1 (Cytoplasmic aconitate hydratase)
- aco-2 (putative aconitate hydratase, mitochondrial)
- bca-1 (Beta carbonic anhydrase 1)
- bca-2 (Carbonic anhydrase)
- bre-1 (GDP-mannose 4,6 dehydratase 1)
- C32E8.9 (Ethylmalonyl-CoA decarboxylase)
- cah-4 (Alpha-carbonic anhydrase domain-containing protein)
- cbs-1 (Cystathionine beta-synthase cbs-1)
- djr-1.1 (Glutathione-independent glyoxalase DJR-1.1)
- djr-1.2 (Glutathione-independent glyoxalase DJR-1.2)
- ech-1.1 (Trifunctional enzyme subunit alpha, mitochondrial)
- ech-1.2 (Trifunctional enzyme subunit alpha, mitochondrial)
- ech-5 (Enoyl-CoA hydratase, mitochondrial)
- ech-6 (putative enoyl-CoA hydratase, mitochondrial)
- ech-7 (putative enoyl-CoA hydratase, mitochondrial)
- fum-1 (putative fumarate hydratase, mitochondrial)
- gmd-2 (GDP-mannose 4,6 dehydratase 2)
- hadb-1 (putative 3-ketoacyl-CoA thiolase)
- hpo-8 (Very-long-chain (3R)-3-hydroxyacyl-CoA dehydratase hpo-8)
- maoc-1 (MaoC-like domain-containing protein)
- R10E4.9 (Very-long-chain (3R)-3-hydroxyacyl-CoA dehydratase)
- ZC373.5 (putative methylthioribulose-1-phosphate dehydratase)
